Organism: Homo sapiens
Source: Enrichr library HMDB Metabolites
Set type: enzymes and proteins linked to a metabolite
Resource: http://www.hmdb.ca/downloads

Genes (11):
NR3C1 HSD3B2 NR3C2 POMC CYP11B1 HSD11B2 CYP21A2 HSD11B1 P450-CYP21B HSD3B1 CYP11B2

Gene list: Cortisol (HMDB00063)
